# UMP catabolic process

Organism: Bos taurus
Source: Gene Ontology annotations
Aspect: biological process
Evidence codes: IEA electronic annotation

The chemical reactions and pathways resulting in the breakdown of UMP, uridine monophosphate.

Genes annotated directly (3):
- DPYD (dihydropyrimidine dehydrogenase): involved in, IEA
- UPB1 (beta-ureidopropionase 1): involved in, IEA
- UPP2 (uridine phosphorylase 2): involved in, IEA

Identifier: GO:0046050
Synonyms: UMP breakdown; UMP catabolism; UMP degradation
Parent terms: is a pyrimidine ribonucleoside monophosphate catabolic process; is a pyrimidine ribonucleotide catabolic process; is a UMP metabolic process
